Organism: Gallus gallus
Source: Gene Ontology annotations
Aspect: molecular function
Evidence codes: IBA biological aspect of ancestor; IEA electronic annotation; ISS sequence or structural similarity

Genes annotated directly (1):
- UFSP2 (UFM1 specific peptidase 2): enables, IBA; IEA; ISS

GO term: deUFMylase activity
A thiol-dependent isopeptidase activity that cleaves UFM1 from a target protein to which it is conjugated.
Identifier: GO:0071567
Synonyms: UFM1 hydrolase activity
Parent terms: is a cysteine-type peptidase activity; is a ubiquitin-like protein peptidase activity
